GO term: GPI anchor phospholipase C activity
Species: Sus scrofa
Database: Gene Ontology annotations
Description: Catalysis of the reaction: glycoprotein phosphatidylinositol + H2O = phosphatidate + glycoprotein inositol, by cleavage of the  first phosphodiester bond between the phosphate and glycerol.
Identifier: GO:0140335
Synonyms: glycoprotein phospholipase C activity; glycosylphosphatidyl inositol-anchor protein phospholipase C activity; GPI-PLC activity
Parent terms: is a C-type glycerophospholipase activity
Aspect: molecular function
Evidence codes: IEA electronic annotation

Genes annotated directly (1):
- GDPD2 (glycerophosphodiester phosphodiesterase domain containing 2): enables, IEA
